Organism: Caenorhabditis elegans
Source: Alliance of Genome Resources curated wild-type expression
Further genes annotated only to more specific terms: 439

Genes expressed here (14):
- asic-1 (Degenerin-like protein asic-1): (Nematoda Life Stage, in situ reporter) PMID:24843133
- dip-2 (AMP-dependent synthetase/ligase domain-containing protein;DMAP1-binding domain-containing protein): (adult Ce, in situ reporter) PMID:30396999; (larva Ce, in situ reporter) PMID:30396999; 2 more
- eel-1 (HECT-type E3 ubiquitin transferase): (Nematoda Life Stage, in situ reporter) PMID:28445732
- fkh-9 (Forkhead transcription factor fkh-9): (Nematoda Life Stage, in situ reporter) PMID:26675724
- nefr-1 (Protein kinase domain-containing protein): (Nematoda Life Stage, in situ reporter) PMID:31622527
- nmgp-1 (Neuronal Membrane GlycoProtein): (adult hermaphrodite Ce, in situ reporter) PMID:34816431
- pat-12 (Protein pat-12): (Nematoda Life Stage, in situ reporter) PMID:21130760
- ppm-2 (putative protein phosphatase 2C T23F11.1): (Nematoda Life Stage, in situ reporter) PMID:24810406
- ric-4 (Synaptosomal-associated protein): (Nematoda Life Stage, immunohistochemistry) PMID:14529613
- sad-1 (Serine/threonine kinase SAD-1): (Nematoda Life Stage, in situ reporter) PMID:24910101
- spas-1 (Spastin homolog): (L4 larva Ce, in situ reporter) PMID:32550364
- tiar-1 (Cytotoxic granule-associated RNA binding protein tiar-1;RRM domain-containing protein): (Nematoda Life Stage, expression assay) PMID:31378567
- tiar-2 (RRM domain-containing protein): (Nematoda Life Stage, in situ reporter) PMID:31378567
- uev-3 (UBC core domain-containing protein;Ubiquitin-conjugating enzyme E2 ): (Nematoda Life Stage, in situ reporter) PMID:20592265

Structure: mechanosensory neuron
neuron that senses and responds to mechanical stimuli, such as touch.
Identifier: WBbt:0008431
Parent terms: is a sensory neuron
Child terms with annotated genes: IL1 neuron (66); touch receptor neuron (238); outer labial neuron (134); FLP (68); PVD (108); deirid neuron (93)
